sperm annulus
Gallus gallus, Gene Ontology annotations

The ring-like, filamentous structure located at the distal end of the midpiece of the sperm flagellum; the annulus is thought to form a diffusion barrier between the midpiece and the principal piece and serve as a stabilizing structure for tail rigidity.

Identifier: GO:0097227
Parent terms: is a cellular anatomical structure; part of sperm flagellum
Aspect: cellular component
Evidence codes: IBA biological aspect of ancestor; IEA electronic annotation

Genes annotated directly (1):
- ADGB (androglobin): is active in, IBA | located in, IEA

Genes annotated directly: located in, IEA (6):
- DNAH7 (dynein axonemal heavy chain 7)
- SEPTIN7 (septin 7)
- SEPTIN6 (septin 6)
- SEPTIN2 (septin 2)
- SLC26A8 (solute carrier family 26 member 8)
- SEPTIN14 (septin 14)
